H3K9me3 Adipose Derived Mesenchymal Stem Cell Cultured Cells
Homo sapiens, Enrichr library Epigenomics Roadmap HM ChIP-seq

Set type: genes marked by a histone modification in a cell type, from ChIP-seq
Resource: http://www.roadmapepigenomics.org/

Genes (199):
ABCC12, ADAM18, AKR1D1, APCS, ARHGAP39, ASTN1, BIRC8, CAPZA3, CD40LG, CDX2, CETN2, CHODL, CNPY1, CRISP2, CST11, CTLA4, DACH2, DBX1, DCAF4, DCAF4L1, DCAF4L2, DCAF8L1, DCAF8L2, DDX25, DEFA5,
DEFB113, DEFB128, ERAS, FAAH, FABP6, FAM181A, FAM181B, FBLL1, FBXO39, FCN1, FCN2, FHL1, FMR1NB, FOXB2, FRG1, FTH1P19, FTHL17, GABRA6, GABRG2, GHSR, GIMAP1, GIMAP5, GK2, GPR50, GSPT2,
HCRTR2, HOXC12, HOXD10, HTR2C, ICAM5, IL17A, IRS4, JAKMIP1, KCNG2, KCNJ15, KIR2DL1, KIR2DL2, KIR2DL3, KIR2DL4, KIR2DL5A, KIR2DL5B, KIR2DP1, KIR2DS1, KIR2DS2, KIR2DS3, KIR2DS4, KIR2DS5, KIR3DL1, KIR3DL2, KIR3DL3,
KIR3DP1, KIR3DS1, KLRC1, KLRC4, KRT39, KRTAP10-1, KRTAP10-10, KRTAP10-11, KRTAP10-12, KRTAP10-2, KRTAP10-3, KRTAP10-4, KRTAP10-5, KRTAP10-6, KRTAP10-8, KRTAP10-9, KRTAP20-2, KRTAP7-1, KRTAP8-1, LAS1L, LHX8, LY9, MAB21L2, MAGEC2, MECOM,
MIR218-2, MIR223, MIR299, MIR382, MIR452, MIR592, MIR9-2, MPP1, MTRNR2L1, MTRNR2L10, MTRNR2L11, MTRNR2L13, MTRNR2L2, MTRNR2L3, MTRNR2L4, MTRNR2L5, MTRNR2L7, NKAPL, NKX2-3, NLRP4, NOS3, NPFFR1, NPS, NSDHL, OGT,
OLIG1, OPN1SW, OR10A4, OR10H3, OR10H4, OR14A16, OR14L1, OR1A1, OR1A2, OR1D2, OR1D4, OR1D5, OR1F1, OR1F2P, OR2A12, OR2AT4, OR2M2, OR2M3, OR2M5, OR2M7, OR2T29, OR2T4, OR2T5, OR3A1, OR3A3,
OR3A4P, OR4C16, OR4K2, OR4Q3, OR5D14, OR5L1, OR5L2, OR6N1, OR8I2, OR9G1, PAPOLB, PCDHB13, PCDHB8, PLCZ1, RANBP17, RDH16, RIC3, RIMS4, SATL1, SDR42E1, SEL1L2, SEMG1, SEMG2, SERPINA9, SIRPB1,
SIRPG, SLC1A6, SLC35A2, SNX16, SPAG6, SUN5, SYT13, TBX20, THBS4, TLR7, TMPRSS11GP, TNFSF11, TNK1, TUBA3C, TUBA3D, UGT1A10, UGT1A7, UGT1A8, UGT1A9, VGLL2, XIAP, ZFP92, ZNF449, ZPBP2
